Ick
Mus musculus, miEAA, NPInter mature

microRNAs (7):
- mmu-miR-200c-3p
- mmu-miR-210-3p
- mmu-miR-290a-5p
- mmu-miR-292a-5p
- mmu-miR-293-5p
- mmu-miR-370-3p
- mmu-miR-429-3p
